Organism: Homo sapiens
Source: miEAA, miRPathDB GO Biological process mature

microRNAs (1):
hsa-miR-6818-5p

microRNA set: regulation of synaptic vesicle recycling
